Gene set: GOBP_CYTOPLASMIC_TRANSLATIONAL_ELONGATION
Species: Homo sapiens
Database: MSigDB 2026.2.Hs, GO biological process
Description: cytoplasmic translational elongation
Exact source: GO:0002182

Members (44):
AARS1, ABCE1, ANKZF1, ASCC2, ASCC3, CDK5RAP3, CPEB2, CPEB3, CUL2, DDRGK1, EEF1D, EIF4E2, ELAC1, GCN1, GIGYF2, HBS1L, KLHDC10, LTN1, MRPL58, MTRES1, MTRFR, NEMF, NPLOC4, PELO, PTRH1,
RACK1, RCHY1, RNF14, RNF25, RPLP2, SAYSD1, SKIC2, SKIC3, SKIC8, SMYD5, TCF25, TRIP4, TRNT1, UFD1, UFL1, UFSP2, USP10, VCP, ZNF598
